wound healing, spreading of epidermal cells
Rattus norvegicus, Gene Ontology annotations

The migration of an epidermal cell along or through a wound gap that contributes to the reestablishment of a continuous epidermis.

Identifier: GO:0035313
Parent terms: is a wound healing, spreading of cells
Aspect: biological process
Evidence codes: IBA biological aspect of ancestor; IEA electronic annotation; IMP mutant phenotype; ISO sequence orthology; ISS sequence or structural similarity

Genes annotated directly (10):
- Ajuba (ajuba LIM protein): acts upstream of or within, ISO
- Arhgap24 (Rho GTPase activating protein 24): acts upstream of or within, ISO | involved in, IBA
- Hbegf (heparin-binding EGF-like growth factor): involved in, IEA; ISO
- Itga5 (integrin subunit alpha 5): involved in, IEA; ISO
- Lrg1 (leucine-rich alpha-2-glycoprotein 1): acts upstream of or within, ISO
- Msx2 (msh homeobox 2): acts upstream of or within, ISO
- Plet1 (placenta expressed transcript 1): involved in, ISS; IBA; ISO
- Scnn1b (sodium channel epithelial 1 subunit beta): involved in, IMP PMID:16844921
- Scnn1g (sodium channel epithelial 1 subunit gamma): involved in, IMP PMID:16844921
- Wnt7a (Wnt family member 7A): involved in, IEA; ISO

Genes annotated directly: involved in, ISO (4):
Adam17, Acvrl1, Col5a1, Mmp12
